GO term: general transcription initiation factor binding
Species: Xenopus laevis
Database: Gene Ontology annotations
Description: Binding to a general transcription initiation factor, a protein that contributes to transcription start site selection and transcription initiation.
Identifier: GO:0140296
Parent terms: is a transcription factor binding
Child terms with annotated genes: TBP-class protein binding (6)
Aspect: molecular function
Evidence codes: ISS sequence or structural similarity

Genes annotated directly (1):
- psmc5.S (proteasome 26S subunit, ATPase 5 S homeolog): enables, ISS

Further genes annotated to more specific terms (6):
- gtf2b.L (general transcription factor 2B L homeolog)
- taf1.L (TATA-box binding protein associated factor 1 L homeolog)
- brf1.L (BRF1 general transcription factor IIIB subunit L homeolog)
- brf2.L (BRF2 general transcription factor IIIB subunit L homeolog)
- gtf2b.S (general transcription factor 2B S homeolog)
- btaf1.L (B-TFIID TATA-box binding protein associated factor 1 L homeolog)
